protein tyrosine phosphatase activator activity (GO:0008160)
Homo sapiens, miEAA, GO Annotations indirect mature

microRNAs (104):
- hsa-miR-4492
- hsa-miR-7515
- hsa-miR-6878-5p
- hsa-miR-3176
- hsa-miR-939-5p
- hsa-miR-5591-5p
- hsa-miR-3175
- hsa-miR-371b-3p
- hsa-miR-1275
- hsa-miR-4306
- hsa-miR-625-5p
- hsa-miR-4728-5p
- hsa-miR-4723-5p
- hsa-miR-17-5p
- hsa-miR-7977
- hsa-miR-626
- hsa-miR-6873-5p
- hsa-miR-1909-5p
- hsa-miR-6876-3p
- hsa-miR-6726-5p
- hsa-miR-3654
- hsa-miR-149-3p
- hsa-miR-6813-5p
- hsa-miR-7111-5p
- hsa-miR-548aa
- hsa-miR-759
- hsa-miR-6129
- hsa-miR-4716-3p
- hsa-miR-6864-5p
- hsa-miR-4741
- hsa-miR-4739
- hsa-miR-4804-5p
- hsa-miR-5703
- hsa-miR-4278
- hsa-miR-1236-5p
- hsa-miR-3202
- hsa-miR-762
- hsa-miR-548t-3p
- hsa-miR-6763-5p
- hsa-miR-4446-3p
- hsa-miR-183-5p
- hsa-miR-6794-5p
- hsa-miR-4463
- hsa-miR-3120-5p
- hsa-miR-6760-5p
- hsa-miR-5010-5p
- hsa-miR-1343-5p
- hsa-miR-4434
- hsa-miR-5580-3p
- hsa-miR-4476
- hsa-miR-6133
- hsa-miR-920
- hsa-miR-6870-5p
- hsa-miR-185-3p
- hsa-miR-18b-3p
- hsa-miR-6085
- hsa-miR-1321
- hsa-miR-4644
- hsa-miR-210-3p
- hsa-miR-184
- hsa-miR-4498
- hsa-miR-326
- hsa-miR-3179
- hsa-miR-6732-5p
- hsa-miR-548ap-3p
- hsa-miR-3190-5p
- hsa-miR-3677-5p
- hsa-miR-6876-5p
- hsa-miR-6805-5p
- hsa-miR-6090
- hsa-miR-6827-5p
- hsa-miR-185-5p
- hsa-miR-30a-5p
- hsa-miR-1231
- hsa-miR-375-3p
- hsa-miR-4510
- hsa-miR-6130
- hsa-miR-4693-3p
- hsa-miR-5197-3p
- hsa-miR-4665-5p
- hsa-miR-5698
- hsa-miR-1911-3p
- hsa-miR-4675
- hsa-miR-3157-3p
- hsa-miR-6825-5p
- hsa-miR-4768-3p
- hsa-miR-4494
- hsa-miR-6785-5p
- hsa-miR-3192-5p
- hsa-miR-3150a-3p
- hsa-miR-4773
- hsa-miR-1253
- hsa-miR-4756-5p
- hsa-miR-6127
- hsa-miR-6883-5p
- hsa-miR-505-5p
- hsa-miR-4300
- hsa-miR-5787
- hsa-miR-124-3p
- hsa-miR-5001-5p
- hsa-miR-4525
- hsa-miR-4516
- hsa-miR-4505
- hsa-miR-3922-3p
